SOX3 (SRY-box transcription factor 3)
Homo sapiens, ChEA3 tissue library, ovary

Content: genes co-expressed with the factor in samples of this tissue

Co-expressed genes (300):
RP11-441M10.1, ESM1, CTD-2194F4.2, AIMP1P2, RGMB, RP11-466G12.2, IL13RA2, RPS29P22, RP11-87N3.6, RPEP1, RP11-125O5.2, FOXL1, RP1-305G21.1, SNX2P2, CTD-2372A4.1, VIM, CCDC80, IGFBP3, RP11-345I18.1, ECSCR, RP11-80N2.2, RP11-745A24.1, AC005008.3, RP11-424M22.1, PSMD2,
TIE1, RP11-541M12.3, RP11-218D6.3, RP11-521A24.1, RP11-119H12.4, FJX1, NFU1P2, NEMP2, RBM43P1, SMURF2, RPS20P15, AP2S1, RPS12P5, SSR3, RP5-1046G13.2, UAP1, NDUFA8P1, RP11-119H12.3, RP11-384A12.1, WNT5B, TMEM171, MAPKAP1, LSM3P4, RP4-733B9.1, MC4R,
POLR3G, AC096921.2, S1PR1, SUMO2P14, WNT10B, CDCA4, BLZF2P, BAX, TNFRSF10D, RP11-792A8.3, ATP5PBP1, G0S2, PYY2, ZNF587P1, LRRC20, KRTAP2-3, WDR77, RP11-545J16.1, BATF3, GABBR2, ADAMTS6, URM1, CHCHD2P11, TGM2, RUVBL2,
NKX2-8, ITGA6, FGF1, RP11-55J15.2, RP11-270F18.2, AC012314.1, AC012314.2, AC012314.3, AC012314.4, AC012314.5, AC012314.6, RP11-290D2.5, GET1P1, ADRB2, NDUFB5P2, RP11-1070A24.1, FGF5, IFRD2, RP1-179N16.3, DLG1, RAB3B, CER1, CTB-60B18.6, KATNBL1P3, MAD2L2,
AEN, BLID, HMGB1P21, RP11-17G11.1, RP11-241F15.9, RPL12P24, KRTAP4-16, NOC4L, CTB-60B18.15, SLX9, TUBB2B, MRPS6P2, RPL34P21, RP11-810D13.1, TBC1D2, TUBA1C, TEAD4, RRAS2, ZNF581, RP3-363L9.1, BCAR3, VAT1L, RPL23AP33, RP11-486E2.1, APCDD1L,
SMG5, WRAP53, KIF2C, PSMC3, RP11-62G11.1, ELAC2, P2RY1, LA16C-13E4.3, RP11-801G16.2, POLDIP2, ATAD3A, SUSD5, CDC20, RGS10, ZNF787, RP11-797J4.1, CBX3P3, POU5F1, CGB8, HSBP1P1, B4GALT2, SPOUT1, RP11-73M18.2, AC083822.2, FOXD1,
NUDT19P3, RP11-395C17.1, PKIA, LIN28A, RP11-241J12.1, RAC1P7, EDA2R, UQCRBP2, DRG2, FRMD6, EIF3G, NOP53, FCF1P7, CTD-2375G15.1, RGS20, AC009518.2, CYCSP6, FAM204CP, POP1, FABP7P1, MARCHF4, RP4-803A2.2, HES3, TOE1, MRPS2,
SGTA, RP11-57A19.4, TUBB2A, RPSAP13, SNRPCP19, RRS1, C11orf68, TMEM115, PNP, MMS19, VEPH1, ANXA2, RPSAP6, NCEH1, TOMM40L, RBM42, SLCO1B3, GRWD1, SOX2, AC121251.1, RP11-467D10.2, DOLPP1, CTB-50L17.10, GBX2, CDK4,
PLEK2, RP11-767L7.2, NOC2L, EMP1, AURKAIP1, AC009120.3, GLIPR1L1, GAPDH, CYP51A1P3, RAC3, CDC42EP2, BTF3P6, CRACR2A, BOP1, SWI5, SURF6, SF3A3, FTLP8, RPL12, SLC20A1, PRMT1, SSXP10, RPL36AP41, YIF1B, CLMB,
PDCD2, GAPDHP36, ELOCP31, RP4-809F4.1, RP11-203I16.7, PMEL, MRPL40P1, WDR18, PLAU, RPSA2, SETP2, MRPL35P3, LAMB3, RP11-486M3.3, PGAM1P1, ENTR1, PRTG, TAS2R18P, MPDU1, NDUFB4P1, ELL2, ADAMTSL1, ZNF219, IL1A, ACOT7,
RP11-168A11.4, OTX2, EIF3F, PDCD2L, RPSAP22, RRM2B, C1orf50, YBX3, MCRS1, RP11-272L13.2, C8orf58, RP11-381E24.4, SHISA8, PTCHD4, RPL24P8, KLHDC3, RP11-508N12.3, PSMB7, RAB1B, TWNK, CDH4, RP11-677M14.6, CDCA7L, TDP1, VRTN,
YKT6, MON1A, RP11-305O4.2, GLYATL1P2, ANXA6, SENP3-EIF4A1, ERCC1, CEACAMP8, CNRIP1, CDRT15L2, SMARCD1, MTND4LP9, PFN1P3, PINX1, RPL36AP55, NTF6G, FBL, RPS23, NTSR1, SNRPGP18, MRPS12, SH2D5, CTB-2L9.1, ATP5MC1P4, COX6CP15
